# 2,4-Diisocyanato-1-methylbenzene

Organism: Homo sapiens
Source: DSigDB
Evidence: PubChem bioassay activity

Targets (4):
- AHR (aryl hydrocarbon receptor): Potency 1.0838 uM; AhR Potency (uM) 8.60858 uM; AhR Potency (uM) 19.0773 uM; Potency 24.9565 uM
- CYP3A4 (cytochrome P450 family 3 subfamily A member 4): Potency 15.8489 uM
- ESR1 (estrogen receptor 1): Potency 21.8162 uM; Ratio Potency (uM) 36.6319 uM; Potency 54.3165 uM
- NFE2L2 (NFE2 like bZIP transcription factor 2): Ratio Potency (uM) 37.1186 uM
